# 15-hydroxyprostaglandin dehydrogenase (NADP+) activity

Organism: Canis lupus familiaris
Source: Gene Ontology annotations
Aspect: molecular function
Evidence codes: IEA electronic annotation

Catalysis of the reaction: NADP+ + prostaglandin E(1) = 15-dehydro-prostaglandin E1 + H+ + NADPH.

Genes annotated directly (2):
- CBR3 (carbonyl reductase 3): enables, IEA
- LOC610164 (carbonyl reductase [NADPH] 1): enables, IEA

Identifier: GO:0047021
Parent terms: is a oxidoreductase activity, acting on the CH-OH group of donors, NAD or NADP as acceptor
